Organism: Homo sapiens
Source: Enrichr library DSigDB
Set type: genes related to a drug: targets, kinase assay hits, perturbation signatures and literature links
Resource: http://tanlab.ucdenver.edu/DSigDB/DSigDBv1.0/

Genes (11):
ABCB1, AHR, AR, CYP19A1, CYP3A4, HSPB1, NFE2L2, NR1I2, NR1I3, RARA, VDR

Gene set: phosalone CTD 00000106
